Organism: Drosophila melanogaster
Source: Alliance of Genome Resources curated wild-type expression

Genes expressed here (1):
- tll (tailless): (embryonic stage 9, in situ reporter) PMID:12835380; (embryonic stage 11, in situ reporter) PMID:12835380; 1 more

Structure: Pcv6 neuroblast
Neuroblast 6 of the ventral central protocerebrum.
Identifier: FBbt:00006003
Parent terms: is a ventral central protocerebral neuroblast
